Organism: Sus scrofa
Source: Gene Ontology annotations
Aspect: molecular function
Evidence codes: IEA electronic annotation; ISS sequence or structural similarity

Genes annotated directly (2):
- ME1 (malic enzyme 1): enables, IEA; ISS
- FAHD1: enables, IEA

GO term: oxaloacetate decarboxylase activity
Catalysis of the reaction: H+ + oxaloacetate = CO2 + pyruvate.
Identifier: GO:0008948
Synonyms: oxalacetic acid decarboxylase activity; oxaloacetate carboxy-lyase (pyruvate-forming)
Parent terms: is a carboxy-lyase activity
